thanatophoric dysplasia
Rattus norvegicus, Alliance of Genome Resources disease annotations

An osteochondrodysplasia that results in short arms and legs with excess folds of skin.

Identifier: DOID:13481
Synonyms: Thanatophoric Dwarfism; Thanatophoric Dwarfisms; thanatophoric dysplasias; thanatophoric short stature
Parent terms: is a osteochondrodysplasia; is a achondroplasia; is a Infant, Newborn, Diseases; is a Congenital Limb Deformities
Child terms with annotated genes: Torrance type platyspondylic dysplasia (1)
Evidence codes: IEA electronic annotation

Associated genes (2):
- Fgfr3 (fibroblast growth factor receptor 3): implicated via orthology, IEA based on FGFR3 (Hsa), Fgfr3 (Mmu) | marker via orthology, IEA based on FGFR3 (Hsa)
- Hspg2 (heparan sulfate proteoglycan 2): implicated via orthology, IEA based on Hspg2 (Mmu)

Further genes annotated to more specific terms (1):
- Col2a1 (collagen type II alpha 1 chain)
